# grh (grainy head)

Organism: Drosophila melanogaster
Source: TFLink, small-scale evidence

Targets (9):
- ple (pale): electrophoretic mobility shift assay [REDfly]; PMID 20965965, 19168633
- ind (intermediate neuroblasts defective): electrophoretic mobility shift assay [REDfly]; PMID 20965965, 22216201; electrophoretic mobility shift assay [REDfly]; PMID 20965965, 22216201
- Ddc (Dopa decarboxylase): DNase I footprinting,chromatin immunoprecipitation assay,electrophoretic mobility shift assay,inferred by curator [GTRD,ORegAnno,REDfly]; PMID 2792757, 26578589, 20965965, 19168633, 27924024, 16275038
- Ubx (Ultrabithorax): DNase I footprinting,chromatin immunoprecipitation assay,inferred by curator [GTRD,ORegAnno,REDfly]; PMID 20965965, 2606344, 27924024, 26578589
- zen (zerknullt): DNase I footprinting,inferred by curator [ORegAnno,REDfly]; PMID 20965965, 8543160, 26578589
- dpp (decapentaplegic): DNase I footprinting,chromatin immunoprecipitation assay,inferred by curator [GTRD,ORegAnno,REDfly]; PMID 20965965, 8543160, 26578589, 27924024
- ftz (fushi tarazu): DNase I footprinting,inferred by curator [ORegAnno,REDfly]; PMID 20965965, 2606344, 26578589
- tll (tailless): DNase I footprinting,inferred by curator [ORegAnno,REDfly]; PMID 20965965, 26578589, 8543159
- grim (grim): electrophoretic mobility shift assay [REDfly]; PMID 20965965, 29023471
